beta-tc6 cell
Homo sapiens, Harmonizome dataset TISSUES Text-mining Tissue Protein Expression Evidence Scores

Mouse insulinoma cell line. (BRENDA Tissue and Enzyme Source Ontology, BTO_0003428)

Set type: tissue
Association: protein-tissue associations from automated text-mining of biomedical literature
Measurement: association by text-mining

Genes (8):
GPR119, TAB1, KCNJ11, HBEGF, CAV1, MAPK3, TRH, SRC
